Organism: Sus scrofa
Source: Gene Ontology annotations
Aspect: biological process
Evidence codes: IEA electronic annotation

Genes annotated directly (1):
- SLC32A1 (solute carrier family 32 member 1): involved in, IEA

GO term: gamma-aminobutyric acid import
The directed movement of gamma-aminobutyric acid (GABA, 4-aminobutyrate) into a cell or organelle.
Identifier: GO:0051939
Synonyms: 4-aminobutyrate import; GABA import; gamma-aminobutyrate import; gamma-aminobutyric acid uptake
Parent terms: is a acidic amino acid transport; is a gamma-aminobutyric acid transport
